mmu-miR-5119
Mus musculus, Enrichr library TargetScan microRNA 2017

Set type: predicted targets of a microRNA
Resource: http://www.targetscan.org/

Genes (1889):
Ndufaf6, Coq10b, Ppp2r2b, Nipbl, Ptar1, Tshz2, Tigar, Rad21, Hycc2, C5ORF22, Nhlrc4, Bmpr2, Mmp11, Pde6a, Ccbe1, Camta1, ZNF572, KIAA0408, Rasl11b, Pdk3, Gstcd, Pcdh7, Rad54b, Pxn, Srpra,
Rragd, Glcci1, Zdhhc15, Ptma, Hsph1, Mucl3, Pcdha6, Dexi, Ash1l, Clspn, Arfgap1, Polr3g, C1ORF159, Apln, Rabgef1, Itprid2, Hemk1, Hoxb13, Plk3, Rrm2b, Pou3f1, Gria4, Kif3b, Pappa2, Pigk,
Hectd4, Bsn, C22ORF46, Erg, Pip4k2b, Nos1ap, C17ORF100, Ppp1r3a, Gid4, Ece2, Atpsckmt, Ttpa, Mycl, Rnf146, C8ORF44, Wsb1, Galc, Arhgef12, Ugt1a7c, Cyp4b1, Pcgf5, Dhrs13, Pou2f1, Zbtb44, Parpbp,
Mtcl3, Ptpro, Naa25, Crbn, St8sia4, Sesn1, Nsun2, Fndc3b, Ugt1a9, Ugt1a1, Tmem125, Numa1, Parp11, Kmt5a, Lcor, Becn1, Kera, Setd7, Ctnna1, Fyttd1, Smoc2, Vezf1, D130043K22Rik, Gramd1c, Ccser1,
Lss, Slc39a1, Shisa7, Zeb2, Nudt4, Sc5d, Rnf170, Pmp2, Synj2bp, Slc31a1, Sycp2, Dusp4, Ppara, Pik3c2a, Mpz, Ppm1b, Strbp, Sema4d, Gbp2b, Sbk1, Adcy1, Aco1, Slfn5, Got1, Ccdc122,
Il33, Parva, Dhx40, Wdr36, Aqp7, Cmpk2, Zfhx3, St6gal2, KRTAP4-4, Pnp, Pyroxd1, Dcx, Lypla1, Ahsa2, Rbfox1, Syt1, Cpped1, Smcr8, Chmp5, Zc3h7b, Adra2b, Rbm24, Gatm, Mipol1, Evi2a,
Zer1, Wwc2, Mlycd, Tet2, Rbm8a, Rab43, Erich4, Snap25, Nrxn3, Scai, Slc5a3, Ccser2, Sgk2, Tapt1, Csnk1e, Atad2b, Serinc5, Mcoln2, Irgq, Itga7, Ubox5, Tab2, Sypl2, Epb41l4b, Chl1,
Stk17b, Gpr52, Uqcc1, SLC9C2, Zic5, Gnb5, Nubp2, Sp6, Tmprss2, Dmp1, Bnc2, Cgnl1, Rab11a, Exoc5, Emb, FAM133A, C12ORF50, Phactr2, Carm1, Agtr2, Triqk, Srpk3, Xkr8, Agk, Prkrip1,
Opa3, Zfp697, Smad4, Lrp8, Stx16, Sln, Ube2k, Gnptab, Ablim1, Zfp128, Apold1, Glra2, Srp14, Jcad, Adamts1, Mblac2, Thsd7a, Pde11a, Gda, Wasl, Larp1b, Arl5b, Pla2g4f, Igf2bp1, Mical3,
DDX60L, Plekhf2, Sh3bgrl2, Cxcr5, Kcnc1, Rhof, Sox6, Pax6, Stkld1, Mfap3l, Csgalnact2, Ubn2, Lypd1, ZNF282, Cnot6, Pcdhb5, SLFN12, Klhl31, Topbp1, Trp53inp1, Pogk, Pabir2, Ppargc1b, Cmtr2, Lancl3,
Fzd7, ZNF395, F7, Usp6nl, Virma, Invs, Pgbd5, Frs2, Gdap1, Rbm27, Gpr173, Alx4, Fkbp15, Pgr, Arf4, Bend2, Samd5, Plekha1, Stk26, Kras, Soat1, Chmp1b, Osbpl11, Epha3, Dgke,
Mme, Ythdf3, Arf3, Mxd1, Ppip5k2, Snapc5, Akt3, Pdgfd, Agbl2, Trrap, Tpcn2, Pde10a, Stxbp5, Unc119b, Chac1, Prickle2, Myadml2, Usp30, Il7, Osbpl8, Ca13, Cbx3, Sparcl1, Tent5c, Fam107b,
Nudt21, Mdga2, Hddc2, Ano5, Hdac9, Abcc9, Rbm4, Cemip, Lrch1, Rbpms2, Rnaseh2c, Eif4h, Ptp4a2, Bean1, Kdm4c, Aqp2, Gpr88, Mecp2, Adarb1, Akirin2, Synj2, Zzz3, Prkce, Rmi1, Necab1,
Lect2, Psma5, Rit2, Pot1a, Mbnl3, Smyd1, Otud4, Ppp1r9a, Gcsam, Mkln1, Ubn1, Zdhhc9, Samd4, Cdh5, Prc1, PCDH11Y, Med13, Armcx1, Tbck, AU040320, Foxo3, Nap1l1, Uvrag, Agl, Arl5a,
Sumo2, Ptgfr, Trub2, C16ORF46, Scn9a, Ptch1, Eva1a, Hipk2, Zranb1, Adamtsl2, C2cd5, Kdm6b, Gatad2b, Proser1, Ercc6l2, Tns1, Hey2, Zfp740, Il18bp, Zfp553, Stn1, Asb4, Scamp5, Ptprt, Rps6kb1,
Selenot, Rxra, Ube2w, Oxgr1, Srsf3, Map4k3, Lmcd1, Cplane2, Slco2b1, Serpinb13, Prkcq, Gxylt1, Twf1, Nip7, Emp2, Opn4, Hcrtr2, Insm2, Creb1, Crppa, Gli3, Npy2r, Ppfibp1, Prkcb, Slc15a2,
Fhip2a, Arhgap6, Rgs16, Gbp3, Atg12, Unc5d, Tmem154, Sco1, Herc4, Alcam, Pkhd1, Usp44, Pcmtd2, Swap70, C5ORF24, Hmgb2, Lpp, Cacng4, Nadk2, Hs6st3, Pcdhac2, Nudt19, Trdn, Asap1, Col9a3,
Nlgn1, Cyld, Slc26a7, Ankrd17, Myo5b, Zbtb6, Steap3, Cbln3, Lrrc8c, Gpr85, Ppp1cb, Kdm7a, Jph2, Ptprf, Camk2b, Cdkl2, Ppp3cb, St6galnac3, Nhs, Enam, Golga7b, Rrp7a, Ace2, Hecw1, Cd80,
Hycc1, Nt5dc3, Cbx5, Satb1, Ms4a2, Mtpn, Parp8, Slc35d1, CBWD2, Ptpmt1, Thnsl1, Fbrs, Wdr17, Khsrp, UGT1A3, Oprd1, Rasgef1a, Hoga1, Nyap2, Shmt1, Dgcr8, Btg1, Tapbpl, Tmem161b, Ugt1a6a,
Csmd3, Zng1, Coro1c, Mcu, Klhl40, Cckbr, Slitrk4, Tnrc6a, Gm14569, Wnt2b, Rps6ka2, Pcdh11x, Ptgdr, Nfix, Swsap1, Fscb, Dcaf7, Kazn, Fibin, Lrrc49, Frem1, Stra6, Dlgap2, Klf13, CNTNAP5,
Hhat, Mid2, Mef2c, DAZ2, Tbc1d8b, Fam117a, Acvr1c, Impg2, Pcf11, Syap1, Atp23, Elfn2, Lgalsl, Mob4, Eny2, Apol8, Hnrnpa2b1, Vwa1, Elmod2, Numb, Dmbx1, Pea15a, Antxr1, Tgoln2, Prdm10,
Ankrd52, Exph5, Rapgef3, Tnfrsf13c, Adamts19, Kif5b, Dennd1b, Smim15, Mettl8, Mpp7, Prrg1, Mcts1, Tll1, Papolg, Rs1, BAGE4, Pthlh, Ercc8, Zfp532, Hormad1, Fbxl20, Hs3st5, Dzip1l, Oat, Prkch,
Frmpd4, Pip4p2, Mageb10-ps, Sgpl1, Rin3, Rfwd3, Hp1bp3, Slc30a6, Nr2c2, Macrod2, ZNF398, Ret, C10ORF88, Cadm2, Ndrg3, PRR23C, Mtr, Phf1, Nt5c2, Mbp, Prkca, Agfg2, Wiz, Arhgap32, Miip,
Rprd1b, Dut, Fam13a, Arhgap1, C5ORF63, Dkk2, Cep44, Rbmx2, Gid8, Dixdc1, Orc2, Scrt1, Zfp641, Vps53, Zc3h4, Amot, Vdac2, Ddhd1, Xk, Vgll3, Abtb3, Mpped2, Washc4, Dio2, Eif4ebp2,
Mcph1, Sypl1, Slc6a3, Cep164, Tmem132b, Mims1, Ubxn7, Calml4, Dner, Khnyn, Socs4, Suv39h1, ISY1-RAB43, BAGE3, Mms22l, Epb41, Zkscan2, Astn1, Rbl1, PLAC4, Ankrd26, Zkscan4, Rbms2, Ltn1, Msl3,
C12ORF76, Eef2k, Rbx1, Trpm3, Tigd2, Slc46a1, Tmem185b, Btbd3, Fzd4, C1ORF141, Mad2l1bp, Cripto, Ostc, Rtl6, Fam234b, Api5, Kcnk5, Mtap, Lrrtm2, Etf1, Ubr4, Ngfr, Cnot4, Prpf4b, Rcor1,
Tgfbr1, Eif4a2, Plekhh2, Tspyl1, Prkg2, Sepsecs, Slc12a7, Prkn, Actr8, Pus7, Cep57l1, Dbr1, Klf16, Nr4a3, Ndc1, Tpp1, Spred2, Lingo1, Cbx1, Btbd1, Ank2, Tanc2, Gas7, Fam20c, Csgalnact1,
Cacul1, Ttc19, Commd9, Esyt2, Htr2a, Tnip2, F5, Cd93, Hook3, Plat, Ankrd12, Trim33, Dnajc3, Ccdc71l, Sh3glb1, Gad1, C1qc, Cald1, Bhlhb9, Ksr2, Prr27, Csdc2, Polr3f, Mlh3, Atp1b4,
Itga3, Kif5c, Rpgrip1l, Kcnj10, Mef2d, Gabrb3, Cbln1, Gfra1, Lrat, Gata6, Zfp24, Zfp385b, Lmln, Malt1, Lrrc15, Szt2, Dcp2, Me1, Tead1, Cd36, Pcdh19, C2cd4a, Foxi2, Zfp516, Atp8a1,
Smc3, Stxbp4, Hjv, Tbc1d10c, Zfp148, Timm9, Polr3gl, Snx10, Ctnnd2, Armc10, Ppfia2, Pdzd2, Dennd6a, Mrpl43, Pura, Flrt2, Tdrd7, Rhobtb2, Abra, Elavl2, Gadd45a, Csrnp3, Nfatc1, Cdc73, Six6,
Fam171a1, Rdx, Sos1, Nipal4, Tgfbr3, Lrp3, Gpt2, Sp3, Odf2l, Adprh, Tnfsf10, Zfp667, Cntn4, Lsamp, Cdh1, Osbpl1a, Tfdp2, Fam89a, Plxna2, AW554918, C9, Arhgef28, Dazl, Adgrd1, Rnf182,
Cldn1, Mtmr9, Stk35, Cramp1, Atp10b, Gab2, Ism1, Gabrg1, Atat1, Hsbp1, Kctd16, Ccdc92, Tmem215, Meak7, Cs, Tnp2, St8sia3, Hcls1, Trmt1l, Cyfip1, Mturn, Bcat1, Cttnbp2nl, Dpt, Sdk2,
Pigr, Ppp4r4, Actr10, L3mbtl4, Mark1, Lrrc51, Ppm1a, Chrna2, Ophn1, Lamc2, Lcorl, APOL1, Polr1f, Ermp1, Dsg1a, Arcn1, Grm5, Ino80d, Ino80, Gabra1, Elovl7, Tgfbr2, Pnma5, Ush2a, RBM23,
Cnga1, Trim2, Clcn6, Cp, Susd6, Khk, Erbb4, Podxl, Taok1, Sh3rf2, Fyb2, Gldn, Nipsnap3a, C3ORF38, Ackr2, Ccr9, Nrg1, Etv3l, Slco3a1, Fmn1, Iqcj, Krtap26-1, Srsf1, Zdbf2, Ccne2, Cys1,
Aoc3, Slain1, Minar1, Sigirr, Atp10d, Atp8b4, Tmem130, Gpbp1, N4bp2l1, Fjx1, Rc3h1, Map2k4, Nicn1, Phf14, Camk2d, Brms1l, Slx9, Dgat2, Kif1b, Igf1r, Spry3, Mga, Tmem260, Camsap1, Gripap1,
Kctd15, Lrrc55, Fzd1, Edil3, Atp5pb, Samd12, Rnf152, Zfp322a, Adora2a, Scrn1, S100pbp, Triobp, Farp1, Nf1, Qki, Rnf144a, Fhl5, Pakap, Grhl2, Foxn3, Dlg2, Zfp260, Mlxip, Kmo, Dgkd,
Ccdc85c, Pkp4, Mmrn1, Cavin2, Etnk1, Dctn5, Pcdha2, Uxs1, Mgat4a, Dipk1a, Hsd17b11, Brwd3, Egf, Ostf1, Rprd1a, Cadm1, Tmem170b, Frem2, Tram1, Acsm5, Galnt4, Cylc2, Tmem135, Stx17, Ecscr,
Flt1, Nat2, Tnpo1, Cdh8, Asf1b, DAZ4, Ptgs2, Erbb2, Slc23a1, Letm2, Pck1, Cul2, Syndig1, Drp2, Ccny, Gpkow, Tram2, Dennd2c, Cd99l2, Ncoa1, Paqr7, Islr, Antxr2, Nsd2, Ubr3,
Snx18, Riox2, Jade1, Olig3, Sptssb, Gprasp1, Zfp704, Vegfa, Clba1, Ttc9, Rbm18, Kalrn, Ptprc, Tmem184b, Zc2hc1a, Mgrn1, Homer1, Spry1, Flrt3, 6430548M08Rik, Nfkbie, C11ORF87, Stxbp5l, Prpf40a, C5ORF47,
Mon2, Ccna2, Derl3, Nploc4, Glis3, Septin2, Irs1, Kcnj12, Stc2, Nudt13, Epha7, Hepacam, Hlcs, C16ORF72, Ist1, Pik3r6, Rab8b, Klf5, Egr3, Rbsn, Kcnd1, Sec62, Phip, Rin2, Rassf4, Aldh1a2,
Runx1, Saxo2, Adam12, Hdgf, Zbtb41, Speg, Zc3h12d, Tm4sf1, Arfip2, Wdr43, Cxcr2, Hltf, Cd74, Bcl9l, Pbx1, ZNF582, Ildr2, Desi2, Tnr, Plk2, Slc7a11, Rnf149, Slc25a44, Cry2, Wdr33,
Fam199x, Chd3, Bmp3, Purb, Dpy19l1, Sh3tc2, Mief1, Med7, Arf6, Enox2, Stat1, Fut4, Nap1l2, Rbm33, Gzf1, Calu, Epn2, Aldh4a1, Socs6, Slc7a1, Rlim, Eda, Lgals8, Ammecr1, Pclo,
Cpeb4, Rimkla, Erich3, Kdm1a, Apol7a, Arl6ip6, Zfp653, Reep3, Cux2, Rps6ka4, Itgav, Asxl1, Mrpl49, Maf, C8ORF34, S100a10, Pde7b, Dnajc24, Kdm5a, CBWD3, Fbn1, Ralgps2, Nipal3, Tulp4, Itfg1,
Cep57, Gpd2, Stimate, Rnaseh1, Gbgt1, Pcdh15, CBWD5, Hdac1, Pkd2, Acadm, Pcdha3, Cpox, Tspyl5, C6ORF89, Masp1, Tph2, Sbno1, Robo1, Opa1, Rpl15, Pcdha10, Pcdha8, Jph4, Rag1, Slc30a5,
Gphr, Erbin, Ascl1, Cbl, Srcin1, Ugt1a5, Rcn2, Jkamp, Ppm1f, Ddx3x, Trappc6b, Pfkfb3, Fbxl3, Synpr, Lancl1, Pals1, Plau, Lmx1a, Dnmt3a, Slc24a3, Klf10, Notch4, Dcun1d5, Stx12, Ythdc2,
Tnfaip2, Tmem50b, Gpr155, Eipr1, Kcnt2, C3ORF58, Senp5, Arrb1, Aqp11, Ranbp10, Syndig1l, Atp1a4, C20ORF194, Nfib, Rgs6, Fut8, Cntln, Rnf20, Eprs1, Slc39a14, Ehd1, Pitpnm3, Efnb2, GPR89B, Ddx25,
Ccnc, Morf4l2, Erlin2, Smco3, Tbx15, Arhgap26, Syt9, Sema6d, Grwd1, Ptbp3, Il6st, Ugt1a8, Zcrb1, Rab27a, Polh, Pcdha5, Atp13a3, Cers6, Dpysl5, Itga10, Vps39, Nfasc, Nexmif, Tbc1d22a, Bcl2l11,
Cdon, Ipo11, Vkorc1l1, Cxcl16, Tmem177, Ttll5, Pate4, Uspl1, Sptbn1, Akain1, Pcdha9, Slc7a5, Usp2, Tbc1d15, Sfta3, Aldh1a3, Dgkb, Smad9, Slc35b4, Tafa4, Pcdha12, Rcor3, Dcun1d1, Tmed7, CASC10,
Armc2, Spsb2, Pcdhac1, Dcaf17, Rps6kl1, Poglut1, Rwdd4a, Limk2, Esm1, Scp2, Taf7l, Rhoq, Spock2, Arrdc2, Slc17a6, Meox1, Galnt12, Ctsc, Gipc1, Cdk17, Pdlim5, Luc7l2, Glra3, Prlr, POC1B-GALNT4,
Entrep2, Rhot1, Mapk1, Ddx6, Slc23a3, Hps5, Sash3, Phf7, Cntn3, ZNF605, Snrpd1, Gpcpd1, Rbm41, Ldlrad4, Paqr6, Mre11a, Rreb1, Pim2, Efhc1, Rgs10, Smg7, Morn4, Uty, Epyc, Tex15,
Lysmd2, Zfp106, Frk, Pik3r1, Itgb8, Atp8b2, Yipf5, Qtman, Tfrc, Fads2, Def6, Pds5a, Dmxl2, Zdhhc13, Mrpl18, Kif24, Tmem8b, Tmprss11a, Acp1, Slc30a8, Adamts2, Cabp5, Chrna4, Nedd4l, CBWD6,
Pum2, Nup98, Myo1b, Fam177a, Zdhhc20, Gng2, Neurod2, Lats2, Sav1, Cdhr1, Pi15, Krtap2-4, Sema5a, Pdpr, Cybb, Amdhd1, Acadl, Cdk1, Cnksr3, Dnajc18, Rbms1, Zfp654, Rfx2, Slc20a2, Zfp326,
Snrnp27, Inava, Calm1, Otud7b, Igfn1, Urm1, Zfand5, Cntn1, Adamts3, HTN1, Klhl5, Acbd5, Mpeg1, Trim68, CLLU1, Ipo9, Kncn, Hnf4a, Dnah5, Grm6, Zfp382, Helz, Pcdhb13, Grin3a, Chrna5,
Gopc, Dcbld2, Ccdc50, Prkd3, Cd200r1, Zscan29, Vps37a, Zfp91, Vcpip1, Vopp1, Tpm1, Kcnab1, Gja1, Irag1, Cisd2, Spock1, Mrgprx2, ZNF483, Ankrd13c, Fam133b, Hdhd2, Zfp367, Tcerg1l, Rora, Prdm4,
Pex11g, Sfmbt2, Ppef1, Socs2, Mtmr4, Ankrd33b, DCAF8L2, Rcan2, Lrrfip2, Cerkl, Rtn4, Tnrc6b, Ppp2r5c, Map3k9, Ect2, Bmper, Fkbp5, Bckdhb, Pds5b, Nr3c1, Zbtb11, Adarb2, Dcp1a, Hhipl1, Wdr45b,
Slc4a4, Foxj3, Ca2, Igf1, Pus7l, Rab3b, Tmem45b, Lin28b, Golm2, Abhd2, Fstl5, Vash2, Gjb1, C15ORF41, Adamts15, Bpnt2, Kcna4, Ago4, Hspa2, Usp48, Vps26b, Pfkfb2, Ca8, Tial1, Pcdh20,
Ntrk2, Tmem41a, Cxcl5, Tas1r1, Npas2, Izumo4, Atpaf1, Kitl, B3gnt5, Cggbp1, Zc3h11a, Cilp2, Ccar1, Zfp652, Tenm4, Cox18, Bag3, Slc24a4, Tmem263, Zfr, Arih1, Gpr183, Syt4, Camkk1, Tor1aip2,
Wipf3, Dync1i1, Ppm1h, Tmem167, Sec61a1, H6pd, Kat6b, St3gal5, Tnfsf4, Ca12, Rassf8, Plxna1, Hsf5, Gnai3, Rspo1, Paip2b, Abcc12, Aass, Ebf3, Dcaf12l1, Grip1, KIAA0040, Dip2a, Fli1, Gypa,
Atg5, Ctcfl, Piezo2, Msl2, Niban1, Aifm2, Slc6a6, Hipk1, Cycs, Xpo4, Tmem218, Naa50, Ssr3, Ano6, C14ORF37, Gpr12, Enpp4, Casp2, Snrnp48, C2ORF73, Sntb2, Fbxl17, Galnt1, Tax1bp1, Mzt1,
Dnajc11, Manf, Gabra4, C2ORF69, Nr2c1, Rab11fip2, Zfp445, Zbtb2, Prkcg, Nat8l, Chn2, Nhlh2, Srrm4, Zfp346, Fgd6, Pja2, Pcbp2, Mfhas1, Cnga2, Mpig6b, Npy1r, Slc20a1, DAZ3, Slamf8, Pde8b,
Man2a2, Ice2, Phf20, Lamp3, Hnf4g, Ap1s3, Pgap1, Ccdc43, Pcdha4, Gpat4, Hdac4, Sele, Sv2b, Ppp2r2a, Bbx, CAPN14, Sertad2, Mllt10, Lman1, Sh2d4a, B3galt1, Cd84, Kif1a, Rab14, Gtf2i,
Eea1, Gipc2, Pak5, Eef2kmt, Ugt1a10, Negr1, Med13l, Miga1, Tbc1d12, Zfx, Pcdha11, Aknad1, Slc19a2, Spag1, Osbpl2, Trdmt1, LAMB4, Vdr, Foxp4, Grpel2, Lrrc69, Zbtb21, Srprb, Cdc42bpb, Mctp2,
Pml, Tmem236, Thap1, Ccdc62, Vapa, Bcl9, Kmt2a, Naa30, Psd2, Ahr, C4ORF46, Fbxo45, Plxna4, Dtx4, Coxfa4, Gfi1, Nim1k, Nras, Kcnma1, Phf8, Clcn5, Sertm1, Dlgap1, Myct1, Slc6a1,
Cdkl4, Ogn, Ncoa3, Ndst1, Lyve1, BAGE2, Map1b, Slc1a7, Trerf1, Chml, Ska1, Khdc4, Itch, Actr3, Gpc5, Ypel1, Ccr2, Neto1, Enc1, Wdr26, Sh2d5, Cep135, Rabif, Akap11, Usp33,
Olfml2a, Pkig, Bcap29, Nfat5, Has3, KIAA1211, Plcxd3, Ctnna2, Nap1l4, Sdc3, Smc1a, Hdac11, Efcab12, Tmem87b, Adat2, Pacs2, Slc26a2, Sptssa, Snapc3, Crim1, Dach1, Timm21, Ghsr, Pi4k2b, Snx19,
Dicer1, Cul3, Ptgfrn, Klf12, Zfp618, Slc1a2, Atp6v1d, TMEM155, Tmem220, Prkacb, Bace1, Ephx2, Srek1ip1, Ppp1r12a, Lsm14a, Manba, Ms4a13, Spcs3, Lamtor3, Jagn1, Ccdc51, Abhd13, Lrrc8b, Arhgap18, Trim9,
Cacna1e, Lbr, Mindy2, Cxcr1, Zxdc, Nrsn1, Fam216b, Abcc6, Mxd4, Susd1, Tyrobp, Hccs, Slc4a10, Mdm4, Magel2, Atp2b3, Dtna, Tbx18, Tollip, Dennd5b, Ccdc25, Etfrf1, Itpripl2, Rtkn2, Lhpp,
Matcap1, C19ORF12, Prlhr, Kcna6, Fndc3a, Caln1, Wbp4, Relt, Mpc2, Aak1, Nabp1, Trpc5, Tmem106b, Cpne5, Ak9, Eml4, Dele1, Nek2, Atp6v1g1, Zbtb24, Rnls, TPD52L3, Pip4k2a, Csrnp2, EYS,
BAGE5, Eqtn, Bub3, Esr1, Tm9sf3, Bag5, Klkb1, Glrb, Aptx, Adam22, Artn, B3galt5, Peli2, Cadps, Fgf2, Creld1, Tmed5, Usp12, Tmprss11b, Lcp2, Ddx60, Fktn, Crispld2, Strn, Jarid2,
Dnm3, Trim13, Rnf111, Lrpap1, Gls, Zscan25, Ssx2ip, Lmo3, Rab27b, Cmc4, Parp14, Tmod2, Yars1, Nr4a2, Spopl, Atrx, DAZ1, Ak4, S100b, Usp46, Larp4, Adamts18, Rap1gap2, Smim12, Rfx7,
Tbc1d14, Gal3st3, C1qtnf7, Nebl, Chrnb2, Foxp1, Rhpn2, Pxdn, Ndufc2, Ankrd34c, Acacb, Chd9, Tenm1, Nkain2, Pcdha1, Themis, Scn7a, UGT1A4, Otulin, Rnf39, LINC00598, Peg3, Fgfr1op2, Cavin4, Rnf139,
Selenos, Lyz1, Prss38, Kcnn3, Capn2, Zbtb47, Atf7ip2, Tatdn2, Parp12, Alg2, Sema6a, Bri3, Lamp2, Jak2, AKR1B15, Zdhhc3, Atp1b2, Hap1, Plaur, Cped1, Htr5a, Insr, Wdhd1, Paf1, Nrk,
Fkbp9, Abhd5, Serpinb5, Slc26a9, Tmem229a, St18, Dhdds, Or9q1, Thbs2, Tafa1, Ano3, Noxred1, Rbm15b, Maob, Ugt8a, Adgrl4, Xkr9, Btbd18, Tmtc1, Tex12, Tmem52b, Gne, Krtap5-2, Spty2d1, Slc1a3,
Fut9, Tnfaip3, Sfrp2, Zfp182, C6ORF106, Dsc2, Rybp, Hdac8, C18ORF63, Mbd2, Mavs, Cdc50a, Pid1, C10ORF113, Kcnj14, Scn2a, Gcnt1, Tbcel, Fgd4, Sox2, Hpse2, Lin54, Psmc6, Txlna, Ptpn11,
Hunk, Ppp1r3b, Nudt10, Rasgef1c, Slc38a2, Tmx3, Pdc, Mlf2, Anp32e, Adcy2, Phf6, Angpt2, Ptgr3, Ubash3b, Rnf141, Tex28, Prkaa2, Zdhhc17, Usp43, Cpd, Rnps1, Efr3a, Zfp655, Efhd2, Ints6,
Twsg1, Ptger3, Sord, Mchr1, Cdh6, Thap2, Sumo3, Lce1m, Ylpm1, Gabrb2, Lpcat1, Pcdha7
